GO term: vitamin D receptor signaling pathway
Species: Bos taurus
Database: Gene Ontology annotations
Description: A nuclear receptor-mediated signaling pathway initiated by vitamin D binding to an intracellular receptor of the nuclear receptor protein family, and ending with regulation of a downstream cellular process, e.g. transcription.
Identifier: GO:0070561
Synonyms: intracellular vitamin D receptor signaling pathway; nuclear receptor-mediated vitamin D signaling pathway; VDR signaling pathway; vitamin D receptor signalling pathway
Parent terms: is a hormone-mediated signaling pathway; is a nuclear receptor-mediated signaling pathway; part of cellular response to vitamin D
Aspect: biological process
Evidence codes: IEA electronic annotation; ISS sequence or structural similarity

Genes annotated directly (2):
- NCOA3 (nuclear receptor coactivator 3): involved in, IEA
- VDR (vitamin D receptor): involved in, ISS
